Organism: Dictyostelium discoideum
Source: Gene Ontology annotations
Aspect: molecular function
Evidence codes: IBA biological aspect of ancestor; IEA electronic annotation; ISS sequence or structural similarity

Genes annotated directly (1):
- crsA (ceramide synthase): enables, IEA; ISS; IBA

GO term: sphingosine N-acyltransferase activity
Catalysis of the reaction: acyl-CoA + sphingosine = CoA + N-acylsphingosine.
Identifier: GO:0050291
Synonyms: ceramide synthase activity; dihydroceramide synthase activity
Parent terms: is a acyltransferase activity, transferring groups other than amino-acyl groups
